Huntington's disease
Mus musculus, Rat Genome Database disease ontology annotations

A neurodegenerative disease that has material basis in autosomal dominant inheritance and is characterized by unwanted choreatic movements, behavioral and psychiatric disturbances and dementia and has material basis in expansion of CAG triplet repeats (glutamine) resulting in neuron degeneration affecting muscle coordination, cognitive abilities.

Identifier: DOID:12858
Synonyms: HD; Huntington's chorea; Huntington chorea; Huntington Chronic Progressive Hereditary Chorea; Huntington disease; juvenile Huntington disease
Parent terms: is a choreatic disease; is a dementia; is a cognitive disorder; is a basal ganglia disease; is a Nervous System Heredodegenerative Disorders
Child terms with annotated genes: Huntington's disease-like 1 (1)
Evidence codes: IAGP association of genotype and phenotype; IDA direct assay; IEP expression pattern; IGI genetic interaction; IMP mutant phenotype; ISO sequence orthology

Genes annotated directly (147):
- Abat (4-aminobutyrate aminotransferase): ISO PMID:6237280 | treatment, ISO PMID:152600
- Ache (acetylcholinesterase): ISO PMID:2953866
- Adipoq (adiponectin, C1Q and collagen domain containing): IEP PMID:19124532
- Agtr1a (angiotensin II receptor, type 1a): ISO PMID:8666063
- Aifm1 (apoptosis-inducing factor, mitochondrion-associated 1): ISO from CTD PMID:12930891
- Apoa4 (apolipoprotein A-IV): ISO PMID:21297956
- Atf2 (activating transcription factor 2): ISO PMID:15878807
- Atf5 (activating transcription factor 5): ISO from CTD PMID:28861715
- Atrx (ATRX, chromatin remodeler): IEP PMID:22240898
- Bag1 (BCL2-associated athanogene 1): treatment, IMP PMID:18400759
- Bax (BCL2-associated X protein): ISO PMID:11299004 | treatment, ISO PMID:18938217
- Bche (butyrylcholinesterase): ISO PMID:2953866
- Bcl2 (B cell leukemia/lymphoma 2): ISO PMID:11299004
- Bdnf (brain derived neurotrophic factor): IEP PMID:19499586; ISO PMID:18093249 | treatment, ISO PMID:17885687
- Casp3 (caspase 3): ISO PMID:15668790 | treatment, IMP PMID:10888929
- Casp8 (caspase 8): ISO PMID:10197541
- Casp9 (caspase 9): severity, IEP PMID:12095160; ISO PMID:12095160
- Cat (catalase): ISO PMID:19445928
- Cebpa (CCAAT/enhancer binding protein alpha): IEP PMID:17213233 | treatment, IDA PMID:21651979
- Cebpb (CCAAT/enhancer binding protein beta): IEP PMID:14749423
- Chat (choline O-acetyltransferase): IEP PMID:16987871
- Cib1 (calcium and integrin binding 1): IEP PMID:24324398
- Cnr1 (cannabinoid receptor 1): ISO from CTD PMID:20929960
- Cnr2 (cannabinoid receptor 2): IMP PMID:19115380; ISO PMID:19115380
- Cntf (ciliary neurotrophic factor): ISO PMID:12040055 | treatment, ISO PMID:9121555
- Creb1 (cAMP responsive element binding protein 1): IAGP PMID:11967539; ISO PMID:16420411
- Crebbp (CREB binding protein): IEP PMID:11264541 | disease progression, IMP PMID:20448484 | treatment, IEP PMID:19291221
- Ctsh (cathepsin H): ISO PMID:7561949
- Cycs (cytochrome c, somatic): severity, IEP PMID:12095160
- Diablo (diablo, IAP-binding mitochondrial protein): ISO from CTD PMID:12930891
- Dlg4 (discs large MAGUK scaffold protein 4): IEP PMID:24728190; IEP PMID:25568121
- Dnah6 (dynein, axonemal, heavy chain 6): treatment, IDA PMID:24282028
- Drd1 (dopamine receptor D1): IEP PMID:16905556; IGI PMID:12111832; ISO PMID:18815258
- Drd2 (dopamine receptor D2): IEP PMID:16905556; IGI PMID:12111832
- Drd3 (dopamine receptor D3): IGI PMID:12111832
- Drd5 (dopamine receptor D5): IGI PMID:12111832
- Dusp1 (dual specificity phosphatase 1): treatment, ISO PMID:23392662
- Dynlt1a (dynein light chain Tctex-type 1A): treatment, IDA PMID:24282028
- E2f1 (E2F transcription factor 1): ISO PMID:18768156
- Egfr (epidermal growth factor receptor): IEP PMID:12890790
- Egr1 (early growth response 1): IEP PMID:12191502
- Eif2ak2 (eukaryotic translation initiation factor 2-alpha kinase 2): IDA PMID:11468270; ISO PMID:11468270; ISO PMID:15567511
- Elk1 (ETS transcription factor ELK1): ISO PMID:20126313
- Ep300 (E1A binding protein p300): IEP PMID:12586550
- F2 (coagulation factor II): ISO PMID:21297956
- Faah (fatty acid amide hydrolase): ISO from CTD PMID:20929960
- Fas (Fas cell surface death receptor): ISO PMID:11054182
- Fasl (Fas ligand): ISO PMID:11054182
- Foxp1 (forkhead box P1): IEP PMID:16405510; ISO PMID:16405510
- Gapdh (glyceraldehyde-3-phosphate dehydrogenase): IDA PMID:26268247
- Gdnf (glial cell line derived neurotrophic factor): ISO from CTD PMID:16943855
- Git1 (GIT ArfGAP 1): ISO PMID:15383276
- Gja1 (gap junction protein, alpha 1): ISO PMID:10873295
- Glul (glutamate-ammonia ligase): ISO PMID:3159462; ISO PMID:6237280
- Gpx1 (glutathione peroxidase 1): ISO PMID:18588971
- Gpx6 (glutathione peroxidase 6): ISO PMID:18588971
- Grik2 (glutamate receptor, ionotropic, kainate 2 (beta 2)): onset, ISO PMID:10522893
- Grin2a (glutamate receptor, ionotropic, NMDA2A (epsilon 1)): IEP PMID:17409241 | onset, ISO PMID:15742215; ISO PMID:17569088
- Grin2b (glutamate receptor, ionotropic, NMDA2B (epsilon 2)): IEP PMID:17409241 | onset, ISO PMID:15742215; ISO PMID:17569088
- Grm5 (glutamate receptor, metabotropic 5): disease progression, IMP PMID:15306259 | treatment, IDA PMID:23489026; IDA PMID:25160573; IMP PMID:24282028
- Gsr (glutathione reductase): treatment, ISO PMID:11490092
- Haao (3-hydroxyanthranilate 3,4-dioxygenase): ISO PMID:2527078
- Hap1 (huntingtin-associated protein 1): IDA PMID:22402331; IEP PMID:24324398 | onset, ISO PMID:18192679; ISO PMID:20512606
- Hdac1 (histone deacetylase 1): IEP PMID:22918830; IEP PMID:22965876
- Hdac3 (histone deacetylase 3): IEP PMID:22918830; IEP PMID:22965876
- Hdac7 (histone deacetylase 7): IEP PMID:21118817
- Hmgcr (3-hydroxy-3-methylglutaryl-Coenzyme A reductase): IDA PMID:17702587
- Hnmt (histamine N-methyltransferase): ISO PMID:21106039
- Hpca (hippocalcin): ISO PMID:19686238
- Hsf1 (heat shock factor 1): IEP PMID:19443488; ISO PMID:16051598 | treatment, IDA PMID:24381308
- Hspa8 (heat shock protein family A (Hsp70) member 8): IEP PMID:22171050
- Htra2 (HtrA serine peptidase 2): IEP PMID:18662332
- Htt (huntingtin): IAGP from MouseDO; ISO from OMIM; ISO PMID:12620967; 7 more | onset, ISO PMID:8242074 | treatment, ISO PMID:17940007
- Ift57 (intraflagellar transport 57): IEP PMID:25989602
- Ift88 (intraflagellar transport 88): IEP PMID:25989602
- Igf1 (insulin-like growth factor 1): IDA PMID:23384443; IEP PMID:25140802 | treatment, ISO PMID:15371744
- Igf1r (insulin-like growth factor I receptor): IMP PMID:25140802
- Il6 (interleukin 6): treatment, ISO PMID:11860469
- Il6ra (interleukin 6 receptor, alpha): treatment, ISO PMID:11860469
- Ip6k2 (inositol hexaphosphate kinase 2): ISO from CTD PMID:21652713
- Itpr1 (inositol 1,4,5-trisphosphate receptor 1): IDA PMID:19193873; IEP PMID:21145001; ISO PMID:9761455
- Kdm5c (lysine demethylase 5C): ISO PMID:23872847
- L1cam (L1 cell adhesion molecule): IMP PMID:17093074
- Lep (leptin): ISO PMID:19573560
- Maoa (monoamine oxidase A): ISO from CTD PMID:21075085
- Maob (monoamine oxidase B): ISO from CTD PMID:21075085
- Map2 (microtubule-associated protein 2): ISO PMID:20092829
- Map3k5 (mitogen-activated protein kinase kinase kinase 5): IEP PMID:19646509 | onset, ISO PMID:18327563 | treatment, IMP PMID:19646509
- Mbp (myelin basic protein): ISO PMID:21906685
- Meg3 (maternally expressed 3): ISO PMID:22202438
- Mir132 (microRNA 132): IEP PMID:21035445
- Mir22 (microRNA 22): IEP PMID:21035445
- Mir222 (microRNA 222): IEP PMID:21035445
- Mir29c (microRNA 29c): IEP PMID:21035445
- Mir448 (microRNA 448): IEP PMID:21035445
- Mmp9 (matrix metallopeptidase 9): ISO PMID:21175737
- Msh2 (mutS homolog 2): onset, IMP PMID:12554681
- mt-Co2 (cytochrome c oxidase II, mitochondrial): severity, ISO PMID:20660112
- mt-Nd3 (NADH dehydrogenase 3, mitochondrial): ISO PMID:20480544
- Mtnr1a (melatonin receptor 1A): ISO PMID:21994366 | treatment, IEP PMID:21994366
- Napepld (N-acyl phosphatidylethanolamine phospholipase D): IEP PMID:23659592
- Ncor1 (nuclear receptor co-repressor 1): ISO PMID:10441327
- Neat1 (nuclear paraspeckle assembly transcript 1 (non-protein coding)): ISO PMID:22202438
- Nfe2l2 (nuclear factor, erythroid derived 2, like 2): ISO PMID:24008671
- Nfkb1 (nuclear factor of kappa light polypeptide gene enhancer in B cells 1, p105): severity, IMP PMID:11211235
- Ngfr (nerve growth factor receptor (TNFR superfamily, member 16)): ISO PMID:18093249
- Nog (noggin): treatment, ISO PMID:17885687
- Npy (neuropeptide Y): IEP PMID:23697793; ISO PMID:1710657 | onset, ISO PMID:24121255
- Npy2r (neuropeptide Y receptor Y2): onset, ISO PMID:24121255
- Nrf1 (nuclear respiratory factor 1): IEP PMID:20529956 | onset, ISO PMID:21595933
- Ogg1 (8-oxoguanine DNA-glycosylase 1): ISO from CTD PMID:19857538
- Optn (optineurin): ISO PMID:22318854
- Parp1 (poly (ADP-ribose) polymerase family, member 1): ISO PMID:15668790
- Pcp4 (Purkinje cell protein 4): ISO PMID:9697113
- Pde9a (phosphodiesterase 9A): treatment, ISO PMID:25315303
- Plcb3 (phospholipase C, beta 3): IEP PMID:22917585
- Polr2a (polymerase (RNA) II (DNA directed) polypeptide A): IEP PMID:20089533
- Ppard (peroxisome proliferator activator receptor delta): IAGP from MouseDO
- Ppargc1a (peroxisome proliferative activated receptor, gamma, coactivator 1 alpha): IDA PMID:21651979; IEP PMID:17018277; ISO PMID:17018277; 2 more | onset, ISO PMID:19133136; ISO PMID:21211002; ISO PMID:21595933; 1 more | severity, IMP PMID:17018277; ISO PMID:21757867 | treatment, IDA PMID:20736066; ISO PMID:21493629
- Ppp1r1b (protein phosphatase 1, regulatory inhibitor subunit 1B): ISO PMID:18502785
- Ppp1r9a (protein phosphatase 1, regulatory subunit 9A): IEP PMID:20089533; ISO PMID:20089533
- Ppp3ca (protein phosphatase 3, catalytic subunit, alpha isoform): IMP PMID:19733666
- Prkaa1 (protein kinase, AMP-activated, alpha 1 catalytic subunit): IDA PMID:21768291; ISO PMID:21768291
- Prkn (parkin RBR E3 ubiquitin protein ligase): IMP PMID:19464273
- Psmb9 (proteasome (prosome, macropain) subunit, beta type 9 (large multifunctional peptidase 2)): IEP PMID:14684867
- Ptgs2 (prostaglandin-endoperoxide synthase 2): ISO PMID:21362433
- Qprt (quinolinate phosphoribosyltransferase): ISO PMID:2527078
- Rcan1 (regulator of calcineurin 1): ISO from CTD PMID:19270310
- Setdb1 (SET domain, bifurcated 1): ISO PMID:17142323
- Sin3a (SIN3 transcription regulator family member A): ISO PMID:10441327
- Sirt1 (sirtuin 1): IMP PMID:22179316; ISO PMID:18538940; ISO PMID:9949199
- Slc18a3 (solute carrier family 18 (vesicular monoamine), member 3): IEP PMID:16987871
- Slc1a2 (solute carrier family 1 (glial high affinity glutamate transporter), member 2): IEP PMID:17409241; ISO PMID:9100675
- Slc29a1 (solute carrier family 29 (nucleoside transporters), member 1): ISO from CTD PMID:27567601
- Sod2 (superoxide dismutase 2, mitochondrial): susceptibility, IMP PMID:11161607
- Srsf6 (serine and arginine-rich splicing factor 6): ISO PMID:25038828
- Syne3 (spectrin repeat containing, nuclear envelope family member 3): ISO PMID:22202438
- Tbp (TATA box binding protein): severity, ISO PMID:12531510
- Tfam (transcription factor A, mitochondrial): IEP PMID:20529956; ISO PMID:21595933
- Timp2 (tissue inhibitor of metalloproteinase 2): ISO PMID:12614934
- Trip10 (thyroid hormone receptor interactor 10): ISO PMID:12604778
- Tug1 (taurine upregulated gene 1): ISO PMID:22202438
- Ucp1 (uncoupling protein 1 (mitochondrial, proton carrier)): IEP PMID:17055784 | treatment, IDA PMID:20561979
- Ucp2 (uncoupling protein 2 (mitochondrial, proton carrier)): ISO PMID:23029535
- Xpo5 (exportin 5): IEP PMID:21035445
- Zdhhc13 (zinc finger, DHHC domain containing 13): IAGP from MouseDO
- Zdhhc17 (zinc finger, DHHC domain containing 17): IAGP from MouseDO

Shown not to apply (3):
- Npy : no association, ISO PMID:24121255
- Ppargc1a : no association, ISO PMID:19133136
- Hap1 : no association, ISO PMID:18192679; ISO PMID:22698993; ISO PMID:26000918

Further genes annotated to more specific terms (1):
- Prnp (prion protein)
